# ZNF805 (zinc finger protein 805)

Organism: Homo sapiens
Source: ChEA3 tissue library, other lower GI
Content: genes co-expressed with the factor in samples of this tissue

Co-expressed genes (300):
GPATCH2L, ZNF462, WDR7, ZNF460, RIC1, NBEA, RP11-1023L17.1, TAOK1, STXBP4, RBM15, USP31, DMXL2, STXBP5, RP5-1021I20.4, CSNK1A1, TULP4, TTBK2, TET1, ZMYM4, NIN, ERCC6L2, ARID2, ARHGAP42, COL19A1, PARP8,
ZNF792, CREB1, ZRANB1, EPB41L5, RBM12B, ZNF124, CECR7, RLF, ARIH1, AKR1B15, PPP2R2B, SMG1P2, ZNF484, DGKG, ANKRD20A19P, BIRC6, PHF20L1, PUS7L, MCM9, KLHL11, DMXL1, ZNF417, CH17-472G23.4, CEP170, ZNF587B,
ZNF808, ATP10D, RP11-453N18.1, NRIP1, LRIG2, AC092881.1, MYCBP2, WRN, ZNF280D, NOTCH2NLA, ZBED6, DIAPH2, RP11-536C10.3, USP6NL, EIF2AK3, ACVR2A, SMAD2, NUP133, MGA, ZNF28, SLC8A1, TASOR2, SBF2, HERC1, PIAS2,
USP34, ZKSCAN2, TET2, RNF169, CNTN4, IGFL4, CCSAP, LCORL, DICER1, STX6, RICTOR, ERVFRD-1, TAF1, NAB1, ZNF451, HDAC9, ZNF322, FBXW11, ZNF780A, ASXL3, ATAD2B, RASGRP1, RLIM, TESPA1, RALGAPA1,
MYO9A, SMG1P6, TPH2, UBE3A, RP11-9J18.1, ZNF407, FER, PTEN, BLTP1, AC000367.1, ERCC6, ZNF81, DISC1, ARHGAP5, UNC80, ZNF543, ANKEF1, CCDC88A, GPR63, RPL7P25, PIK3C3, FBXL4, MLLT10, SCAF8, HMBOX1,
MED13, ASH1L, PDK1, FBXO25, B4GALNT2, ADAM20, UHRF2, LCOR, UBR1, DDHD1, ZNF638, FRMD5, NEGR1, UBR3, CEP192, EHBP1, BRWD1, HEATR5A, RTTN, MTAP, CDC42EP3P1, STAG1, TATDN1P1, ZBTB37, ZNF644,
ZSCAN20, TMF1, GNAI3, SMG1P3, AHCTF1, RIF1, INO80D, RAPGEF6, ZFYVE9, MKLN1, GADL1, SETX, ATP7A, ARK2N, RP11-815J4.6, ZNF134, NF1, CLASP2, SMURF2, ATF7IP, TTN, CPLANE1, SMCHD1, AL023806.1, WDR89,
PPP6R3, POU2F1, HYCC2, DYNC2H1, ZNF649, AKT3, ZNF254, DYRK1A, CH17-64J14.4, ZC3H11D, RC3H1, GNB4, CDC42BPA, SNX18P3, HDX, ZNF717, BMS1P17, KNOP1P2, ATE1, ZNF141, CC2D2B, ZNF571, RPS26P21, DSE, RP11-484L7.1,
IL1RAP, ZNF148, ZZZ3, ICE1, PTPRG, DHX57, TAS2R30, DYNAP, TAS2R15P, N4BP2, ZNF614, LRRC8C, LHX4, ZNF518B, TANC2, BLTP3B, PEX1, ZFP90, SCART1, MAP3K1, ZCCHC7, UVRAG, ZNF140, ARHGAP11B, LIN7C,
MORC3, BBS9, C3orf38, PRDM7, NCBP1, USP37, RAB3GAP2, TUBGCP3, RO60, LRP6, TRIP11, ALMS1, ZNF780B, SMG1, SMG1P1, MCTP2, ZNF736, ITPR2, ARHGAP28, TOGARAM1, ZNF845, ANAPC1, ZNF286A, PGGT1B, ZBTB44,
ZNF594, SCG3, ZNF782, BEND3, ATP5F1AP10, TAS2R46, AQR, FTH1P25, IGSF5, TSC22D2, MOB1A, HECTD1, PRKG1, EXOC6B, DST, MFAP3, MDN1, ASCC3, ZNF518A, TRIP12, ZFX, ANKRD6, EPC2, IFT70A, ALG10,
PHB1P12, BRD10, CYB5R4, RGPD8, RNF217, SNX13, PRDM5, AP000705.8, HLA-DPB2, OBI1, TAS2R64P, OTULIN, ADGRL3, SETMAR, DENND4C, SPG11, SNRK, MBD5, PHF3, PTPN4, HLA-L, METTL15, CAPS2, DDX18P1, ZNF678
